Organism: Caenorhabditis elegans
Source: WormEnrichr library GO Cellular Component 2018
Set type: genes annotated to a Gene Ontology cellular component

Genes (13):
atx-2, cgh-1, gtbp-1, ife-2, lsm-1, pab-1, pab-2, rsp-1, sir-2.4, T07F10.3, tiar-1, tiar-2, vbh-1

Gene list: cytoplasmic stress granule (GO:0010494)
